Extrinsic apoptosis drivers, FerrDb: gene and evidence
Organism: Homo sapiens
Each line gives the evidence, then the gene.

GOBP: positive regulation of extrinsic apoptotic signaling pathway [SRPX promotes Extrinsic-apoptosis; go] -> SRPX
GOBP: positive regulation of extrinsic apoptotic signaling pathway [PMAIP1 promotes Extrinsic-apoptosis; go] -> PMAIP1
GOBP: positive regulation of extrinsic apoptotic signaling pathway [PML promotes Extrinsic-apoptosis; go] -> PML
GOBP: positive regulation of extrinsic apoptotic signaling pathway [BID promotes Extrinsic-apoptosis; go] -> BID
GOBP: positive regulation of extrinsic apoptotic signaling pathway [ATF3 promotes Extrinsic-apoptosis; go] -> ATF3
GOBP: positive regulation of extrinsic apoptotic signaling pathway [PTPRC promotes Extrinsic-apoptosis; go] -> PTPRC
GOBP: positive regulation of extrinsic apoptotic signaling pathway [FAF1 promotes Extrinsic-apoptosis; go] -> FAF1
GOBP: positive regulation of extrinsic apoptotic signaling pathway [TNF promotes Extrinsic-apoptosis; go] -> TNF
GOBP: positive regulation of extrinsic apoptotic signaling pathway [LTA promotes Extrinsic-apoptosis; go] -> LTA
GOBP: positive regulation of extrinsic apoptotic signaling pathway [ITM2C promotes Extrinsic-apoptosis; go] -> ITM2C
GOBP: positive regulation of extrinsic apoptotic signaling pathway [BMPR1B promotes Extrinsic-apoptosis; go] -> BMPR1B
GOBP: positive regulation of extrinsic apoptotic signaling pathway [BCL10 promotes Extrinsic-apoptosis; go] -> BCL10
GOBP: positive regulation of extrinsic apoptotic signaling pathway [G0S2 promotes Extrinsic-apoptosis; go] -> G0S2
GOBP: positive regulation of extrinsic apoptotic signaling pathway [LTB promotes Extrinsic-apoptosis; go] -> LTB
GOBP: positive regulation of extrinsic apoptotic signaling pathway [CYLD promotes Extrinsic-apoptosis; go] -> CYLD
GOBP: positive regulation of extrinsic apoptotic signaling pathway [TLR6 promotes Extrinsic-apoptosis; go] -> TLR6
GOBP: positive regulation of extrinsic apoptotic signaling pathway [STK3 promotes Extrinsic-apoptosis; go] -> STK3
GOBP: positive regulation of extrinsic apoptotic signaling pathway [PAK2 promotes Extrinsic-apoptosis; go] -> PAK2
GOBP: positive regulation of extrinsic apoptotic signaling pathway [FADD promotes Extrinsic-apoptosis; go] -> FADD
GOBP: positive regulation of extrinsic apoptotic signaling pathway [THBS1 promotes Extrinsic-apoptosis; go] -> THBS1
GOBP: positive regulation of extrinsic apoptotic signaling pathway [NF1 promotes Extrinsic-apoptosis; go] -> NF1
GOBP: positive regulation of extrinsic apoptotic signaling pathway [CAV1 promotes Extrinsic-apoptosis; go] -> CAV1
GOBP: positive regulation of extrinsic apoptotic signaling pathway [WWOX promotes Extrinsic-apoptosis; go] -> WWOX
GOBP: positive regulation of extrinsic apoptotic signaling pathway [TGFB2 promotes Extrinsic-apoptosis; go] -> TGFB2
GOBP: positive regulation of extrinsic apoptotic signaling pathway [FASLG promotes Extrinsic-apoptosis; go] -> FASLG
